# intracellular potassium ion homeostasis

Organism: Escherichia coli K-12
Source: Gene Ontology annotations
Aspect: biological process
Evidence codes: IBA biological aspect of ancestor

A homeostatic process involved in the maintenance of a steady state level of potassium ions within a cell.

Genes annotated directly (1):
- cvrA (putative K(+):H(+) antiporter): involved in, IBA

Identifier: GO:0030007
Synonyms: cellular potassium ion homeostasis
Parent terms: is a intracellular monoatomic cation homeostasis; is a potassium ion homeostasis
